Organism: Homo sapiens
Source: Enrichr library Jensen DISEASES Curated 2025
Set type: genes associated with a disease
Resource: http://diseases.jensenlab.org/

Genes (9):
TWNK, TYMP, MPV17, FBXL4, POLG, RRM2B, TK2, DGUOK, SUCLA2

Set: MITOCHONDRIAL DNA DEPLETION SYNDROME
